Organism: Rattus norvegicus
Source: Reactome, Enrichment Map gene sets
Note: members projected from human orthologs

Genes (67):
Cask, Dlg1, Dlg2, Dlg3, Dlg4, Dlgap1, Dlgap2, Dlgap3, Dlgap4, Epb41, Epb41l1, Epb41l2, Epb41l3, Epb41l5, Flot1, Flot2, Gria1, Gria3, Gria4, Grin1, Grin2a, Grin2b, Grin2c, Grin2d, Grm1,
Grm5, Homer1, Homer2, Homer3, Il1rap, Il1rapl1, Il1rapl2, Lrfn1, Lrfn2, Lrfn3, Lrfn4, Lrrc4b, Lrrtm1, Lrrtm2, Lrrtm3, Lrrtm4, Nlgn1, Nlgn2, Nlgn3, Nrxn1, Nrxn2, Nrxn3, Ntrk3, Ppfia1, Ppfia2,
Ppfia3, Ppfia4, Ppfibp1, Ppfibp2, Ptprd, Ptprf, Ptprs, Rtn3, Shank1, Shank3, Slitrk1, Slitrk2, Slitrk3, Slitrk4, Slitrk5, Slitrk6, Sorbs2

Pathway: Protein-protein interactions at synapses
Identifier: 10185381
